exosome (RNase complex)
Bos taurus, Gene Ontology annotations

A ribonuclease complex that has 3-prime to 5-prime exoribonuclease activity and possibly endoribonuclease activity, producing 5-prime-phosphomonoesters. Participates in a multitude of cellular RNA processing and degradation events preventing nuclear export and/or translation of aberrant RNAs. Restricted to processing linear and circular single-stranded RNAs (ssRNA) only. RNAs with complex secondary structures may have to be unwound or pre-processed by co-factors prior to entering the complex, esp if the 3-prime end is structured.

Identifier: GO:0000178
Synonyms: exosome (ribonucleasease complex); exosome multienzyme ribonuclease complex
Parent terms: is a exoribonuclease complex; part of intracellular anatomical structure
Child terms with annotated genes: nuclear exosome (RNase complex) (11); cytoplasmic exosome (RNase complex) (10)
Aspect: cellular component
Evidence codes: IBA biological aspect of ancestor; IEA electronic annotation; ISS sequence or structural similarity

Genes annotated directly (7):
- C1D (C1D nuclear receptor corepressor): part of, IBA
- DIS3L (DIS3 like exosome 3'-5' exoribonuclease): part of, IEA
- EXOSC1 (exosome component 1): part of, IEA
- EXOSC10 (exosome component 10): part of, IEA
- EXOSC4 (exosome component 4): part of, ISS; IEA
- MPHOSPH6 (M-phase phosphoprotein 6): colocalizes with, IEA
- MTREX (Mtr4 exosome RNA helicase): colocalizes with, IEA

Genes annotated directly: part of, IEA; ISS (4):
EXOSC2, EXOSC8, EXOSC9, EXOSC3

Shown not to apply (1):
- ZFP36 (ZFP36 ring finger protein): colocalizes with, ISS

Further genes annotated to more specific terms (5):
- DIS3 (DIS3 homolog, exosome endoribonuclease and 3'-5' exoribonuclease)
- WDR74 (WD repeat domain 74)
- GTPBP1 (GTP binding protein 1)
- CARHSP1 (calcium regulated heat stable protein 1)
- EXOSC5 (exosome component 5)
